microRNA set: Host Interactions of HIV factors
Species: Homo sapiens
Database: miEAA, miRPathDB Reactome mature

microRNAs (25):
hsa-miR-1200, hsa-miR-125b-5p, hsa-miR-1282, hsa-miR-15b-5p, hsa-miR-16-5p, hsa-miR-186-5p, hsa-miR-18a-3p, hsa-miR-212-3p, hsa-miR-224-5p, hsa-miR-2681-5p, hsa-miR-31-5p, hsa-miR-3161, hsa-miR-324-5p, hsa-miR-331-3p, hsa-miR-423-3p, hsa-miR-5007-5p, hsa-miR-615-3p, hsa-miR-624-5p, hsa-miR-6508-5p, hsa-miR-651-3p, hsa-miR-652-3p, hsa-miR-653-5p, hsa-miR-8067, hsa-miR-92a-3p, hsa-miR-96-3p
